regulation of nucleotide-excision repair
Macaca mulatta, Gene Ontology annotations

Any process that modulates the frequency, rate or extent of nucleotide-excision repair.

Identifier: GO:2000819
Synonyms: regulation of NER; regulation of pyrimidine-dimer repair, DNA damage excision
Parent terms: is a regulation of DNA repair
Regulates: regulates nucleotide-excision repair
Child terms with annotated genes: regulation of transcription-coupled nucleotide-excision repair (1)
Aspect: biological process
Evidence codes: IEA electronic annotation

Genes annotated directly (3):
- CREBBP (CREB binding protein): involved in, IEA
- EP300 (E1A binding protein p300): involved in, IEA
- KAT7 (lysine acetyltransferase 7): involved in, IEA

Further genes annotated to more specific terms (1):
- ERCC8 (ERCC excision repair 8, CSA ubiquitin ligase complex subunit)
